Relations of Homo sapiens PIAS3 in MSigDB transcription factor motif sets, through Pathway Commons

PIAS3 has its expression controlled by EGR1; EGR2; EGR3; FOXM1; MAZ; PITX2; SMAD1; SP1; TEAD1; YY1.